Noscapine
Homo sapiens, Harmonizome dataset CTD Gene-Chemical Interactions

Link: http://ctdbase.org/detail.go?type=chem&acc=D009665
Set type: chemical
Association: gene-chemical associations by manual literature curation
Measurement: association by literature curation

Genes (12):
- TP53 (tumor protein p53)
- CDKN1A (cyclin dependent kinase inhibitor 1A)
- CASP3 (caspase 3)
- CASP9 (caspase 9)
- VEGFA (vascular endothelial growth factor A)
- BCL2 (BCL2 apoptosis regulator)
- HIF1A (hypoxia inducible factor 1 subunit alpha)
- BAX (BCL2 associated X, apoptosis regulator)
- PARP1 (poly(ADP-ribose) polymerase 1)
- BIRC5 (baculoviral IAP repeat containing 5)
- CYP1A1 (cytochrome P450 family 1 subfamily A member 1)
- SLC22A2 (solute carrier family 22 member 2)
